Organism: Homo sapiens
Source: Harmonizome dataset Tabula Sapiens Gene-Cell Associations
Set type: cell type
Association: gene-cell type associations by differential expression of gene across cell types
Measurement: gene expression by RNA-seq

Genes (100):
- CLDN15 (claudin 15)
- DHRS11 (dehydrogenase/reductase 11)
- SLC5A1 (solute carrier family 5 member 1)
- BTNL8 (butyrophilin like 8)
- TM4SF20 (transmembrane 4 L six family member 20)
- AXDND1 (axonemal dynein light chain domain containing 1)
- TMEM253 (transmembrane protein 253)
- GSTA1 (glutathione S-transferase alpha 1)
- GCNT1 (glucosaminyl (N-acetyl) transferase 1)
- SMPD3 (sphingomyelin phosphodiesterase 3)
- SLC35G1 (solute carrier family 35 member G1)
- PLCB3 (phospholipase C beta 3)
- TKFC (triokinase and FMN cyclase)
- LRRC66 (leucine rich repeat containing 66)
- AKR1C3 (aldo-keto reductase family 1 member C3)
- ZNF488 (zinc finger protein 488)
- ADGRG7 (adhesion G protein-coupled receptor G7)
- TREH (trehalase)
- VIL1 (villin 1)
- BCL2L15 (BCL2 like 15)
- CCL25 (C-C motif chemokine ligand 25)
- SLC2A5 (solute carrier family 2 member 5)
- FABP2 (fatty acid binding protein 2)
- PCK2 (phosphoenolpyruvate carboxykinase 2, mitochondrial)
- MEP1A (meprin A subunit alpha)
- TM6SF2 (transmembrane 6 superfamily member 2)
- MYRFL (myelin regulatory factor like)
- SLC13A2 (solute carrier family 13 member 2)
- BTNL3 (butyrophilin like 3)
- SLC51B (SLC51 subunit beta)
- AADAC (arylacetamide deacetylase)
- OLFM4 (olfactomedin 4)
- MYO1A (myosin IA)
- CYP2C19 (cytochrome P450 family 2 subfamily C member 19)
- OAT (ornithine aminotransferase)
- SLC52A1 (solute carrier family 52 member 1)
- HSD17B2 (hydroxysteroid 17-beta dehydrogenase 2)
- TMEM171 (transmembrane protein 171)
- TMEM229A (transmembrane protein 229A)
- MISP (mitotic spindle positioning)
- CBR1 (carbonyl reductase 1)
- TSPAN8 (tetraspanin 8)
- CPNE6 (copine 6)
- ADH1C (alcohol dehydrogenase 1C (class I), gamma polypeptide)
- SLC25A34 (solute carrier family 25 member 34)
- PIGR (polymeric immunoglobulin receptor)
- KCNJ13 (potassium inwardly rectifying channel subfamily J member 13)
- GPR35 (G protein-coupled receptor 35)
- TMPRSS15 (transmembrane serine protease 15)
- ITPKA (inositol-trisphosphate 3-kinase A)
- CORO2A (coronin 2A)
- OTC (ornithine transcarbamylase)
- SSTR1 (somatostatin receptor 1)
- NKX6-3 (NK6 homeobox 3)
- GSDMB (gasdermin B)
- ADA (adenosine deaminase)
- GUCY2C (guanylate cyclase 2C)
- SPANXN5 (SPANX family member N5)
- MT1G (metallothionein 1G)
- LMTK1 (lemur tail kinase 1)
- SOWAHA (sosondowah ankyrin repeat domain family member A)
- ANPEP (alanyl aminopeptidase, membrane)
- ATRN (attractin)
- DGAT1 (diacylglycerol O-acyltransferase 1)
- ONECUT2 (one cut homeobox 2)
- CHP2 (calcineurin like EF-hand protein 2)
- AOC1 (amine oxidase copper containing 1)
- AKR7L (aldo-keto reductase family 7 like (gene/pseudogene))
- TM4SF5 (transmembrane 4 L six family member 5)
- IYD (iodotyrosine deiodinase)
- B3GALT5 (beta-1,3-galactosyltransferase 5)
- SLC4A7 (solute carrier family 4 member 7)
- EPCAM (epithelial cell adhesion molecule)
- TTC36 (tetratricopeptide repeat domain 36)
- OSGIN1 (oxidative stress induced growth inhibitor 1)
- REEP6 (receptor accessory protein 6)
- SLC67A1 (solute carrier family 67 member 1)
- KCNK5 (potassium two pore domain channel subfamily K member 5)
- CPS1 (carbamoyl-phosphate synthase 1)
- SLC37A1 (solute carrier family 37 member 1)
- UNC5D (unc-5 netrin receptor D)
- GLYCTK (glycerate kinase)
- VNN1 (vanin 1)
- UGT2B17 (UDP glucuronosyltransferase family 2 member B17)
- TMEM45B (transmembrane protein 45B)
- MT1H (metallothionein 1H)
- SLC51A (solute carrier family 51 member A)
- SLC5A9 (solute carrier family 5 member 9)
- ACSL5 (acyl-CoA synthetase long chain family member 5)
- TMEM25 (transmembrane protein 25)
- BCL2L14 (BCL2 like 14)
- PTPRH (protein tyrosine phosphatase receptor type H)
- PRAP1 (proline rich acidic protein 1)
- RETSAT (retinol saturase)
- SLC25A15 (solute carrier family 25 member 15)
- HTR4 (5-hydroxytryptamine receptor 4)
- BAIAP2L2 (BAR/IMD domain containing adaptor protein 2 like 2)
- CLDN23 (claudin 23)
- APOBEC1 (apolipoprotein B mRNA editing enzyme catalytic subunit 1)
- MGAT4B (alpha-1,3-mannosyl-glycoprotein 4-beta-N-acetylglucosaminyltransferase B)

Set: Small_Intestine-immature enterocyte
immature enterocyte from small intestine associated with CL_1000334 (Tabula Sapiens)
